Ser-tRNA(Ala) deacylase activity
Drosophila melanogaster, Gene Ontology annotations

Catalysis of the hydrolysis of misacylated Ser-tRNA(Ala).

Identifier: GO:0002196
Parent terms: is a aminoacyl-tRNA deacylase activity
Aspect: molecular function
Evidence codes: IBA biological aspect of ancestor

Genes annotated directly (1):
- CG10802 (uncharacterized protein): enables, IBA
